Organism: Homo sapiens
Source: Harmonizome dataset GO Biological Process Annotations
Set type: biological process
Association: gene-biological process associations from curated gene annotations
Measurement: association by literature curation

Genes (13):
- ACOD1 (aconitate decarboxylase 1)
- BPIFB1 (BPI fold containing family B member 1)
- DAB2IP (DAB2 interacting protein)
- F2RL1 (F2R like trypsin receptor 1)
- LBP (lipopolysaccharide binding protein)
- LTF (lactotransferrin)
- LYN (LYN proto-oncogene, Src family tyrosine kinase)
- NR1D1 (nuclear receptor subfamily 1 group D member 1)
- NR1H3 (nuclear receptor subfamily 1 group H member 3)
- PELI1 (pellino E3 ubiquitin protein ligase 1)
- RAB7B (RAB7B, member RAS oncogene family)
- TIRAP (TIR domain containing adaptor protein)
- TNFAIP3 (TNF alpha induced protein 3)

Set: regulation of toll-like receptor 4 signaling pathway
Any process that modulates the frequency, rate, or extent of toll-like receptor 4 signaling pathway. (Gene Ontology, GO_0034143)
Link: http://amigo.geneontology.org/amigo/term/GO:0034143
